# TFDP3 (transcription factor Dp family member 3)

Organism: Homo sapiens
Source: ChEA3 tissue library, brain
Content: genes co-expressed with the factor in samples of this tissue

Co-expressed genes (300):
CTD-2319I12.3, PCNPP4, GRK1, AC009517.2, SLC26A11, PSMC1P11, RPL12P5, CTC-280C13.1, RP11-466P24.5, XTBD1P2, RP11-104C4.4, CTB-152G17.5, OR52N4, SNRPCP19, ADRA2C, NIFKP4, MTCO3P35, KB-1247B1.1, TUFMP1, GPRIN2, DNAJB1P1, OR7E100P, AC094019.4, RP4-545C24.5, UBBP2,
PEBP4, METTL21C, CTC-447K7.1, PIGFP3, RP11-409O11.3, RPL35AP35, AL121657.4, MTCO1P47, AC005838.2, RP11-463H24.1, RP11-332P22.2, ARHGEF19, RP5-836E8.1, RPS3AP41, RPS6P22, RP11-312A15.3, C7orf25, RP11-261C10.8, MIX23, PHB1P8, TMEM140, OR4C4P, TPM3P1, HEYL, MINDY4,
CTC-281F24.2, PTRH2, RPL31P28, CDCA4P2, TIMM8B, RPL7P31, RP11-421K23.1, TUBB8P5, RPL31P12, AC008065.1, SPHAR, KRT8P7, ENAM, DYNLT2B, RP11-609L3.1, HAUS1P2, SLIRP, CCNE2, OR2A3P, ADH7, SETP2, RP11-147K6.1, HNRNPM, ZNF426, HILPDA,
NDUFS6, PIGL, ISG20L2, TMEM200B, DMC1, SAMD7, RP11-1166P10.8, NIFKP6, SNRPEP6, SETP7, DNLZ, CD300LG, RP11-115P21.1, LCN1P2, PCDHB9, RP11-372E1.1, RP11-206P5.2, RP11-428P16.3, AC013269.5, MTCO2P18, RP11-244C20.2, RP11-183K14.1, USP9YP22, SLC37A4, SLC25A47P1,
LY75, MIER2, RP11-507F16.1, RP11-583F24.3, PPP1R26P5, RP11-321E2.12, TRIM60P3Y, RP11-435I3.1, RP11-1072C15.7, PRAMEF30P, KRTAP9-7, AC151960.1, RP11-447E20.1, BNIP3P7, RP11-44I10.5, CTD-2267G17.2, GS1-466O4.5, CTD-2132H18.5, SEPTIN14P1, PTMAP6, IMP3P1, RARRES2P7, RP11-541G7.4, RP1-43O17.2, MTATP6P31,
RBMY1D, CT476828.1, CT476828.10, CT476828.12, CT476828.13, CT476828.14, CT476828.16, CT476828.17, CT476828.18, CT476828.19, CT476828.2, CT476828.23, CT476828.24, CT476828.25, CT476828.3, CT476828.4, CT476828.6, CT476828.9, OR7G15P, AC006070.12, MGAT2P1, REXO1L4P, RP3-358H7.1, KRTAP1-4, RP11-266I3.7,
DUX4L1, DUX4L2, DUX4L3, DUX4L5, DUX4L6, RP11-31A23.1, IGHEP1, OR5H1, GU182351.11, RP11-344N17.13, RP11-314A15.3, LL22NC03-102D1.16, TSPY25P, RP11-536C10.2, AC009237.13, RP11-864G5.8, RP11-815I9.3, KIR2DL2, AC007967.2, IGHVII-78-1, IGHVII-53-1, GS1-466O4.3, RP11-313I2.6, ZNF736P2Y, REREP2Y,
GS1-410F4.5, MTND3P24, SPRR2C, RP11-723C11.2, RP11-483E23.5, HSFY4P, ELOCP10, ELOCP34, IGFL1P2, DEFB130A, RP11-1236K1.1, RP5-891H21.1, IGKV1OR2-11, IGKV1OR2-9, RP11-19P22.3, OR5M7P, IGKV2D-36, AL591704.9, MTCYBP6, PLCE1P1, RP11-1O2.2, AC015818.6, RP11-163I18.2, RP1-249C1.1, RP11-736K12.1,
RP11-32B5.4, CTD-2054H24.1, RP11-429G17.2, RP11-485B17.3, RP11-564H18.1, CTD-3216D2.4, CH17-60O17.4, DEFB105B, RP11-468N14.4, AC078974.2, IGHVIII-67-3, AC010141.6, AC003958.6, AC007967.4, RP11-552E4.4, TSPY18P, TSPY19P, IGHJ1P, RFPL4AP7, IGLV3-30, IGHD2OR15-2A, IGHD2OR15-2B, AC005042.1, AC006499.9, AC008622.1,
AC010518.2, AC011380.1, AC012363.1, AC016734.1, AC022210.1, AC026449.1, AC055866.1, AC063956.1, AC063956.2, AC069499.1, AC073130.2, AC098784.1, AC104581.1, AC105009.1, AL135842.1, AL138751.1, AL158839.1, AL162426.1, AL356135.1, AP001888.1, CH17-184J24.5, CR759815.1, CR847794.1, CT476828.15, CT476828.7,
CT476828.8, GU182339.12, GU182339.6, GU182343.5, GU182347.12, GU182352.6, GU182354.3, GU182354.5, GU182358.3, IGHD1-1, IGHD1-14, IGHD1-20, IGHD1-26, IGHD1-7, IGHD1OR15-1A, IGHD1OR15-1B, IGHD2-15, IGHD2-2, IGHD2-21, IGHD2-8, IGHD3-16, IGHD3-22, IGHD3-3, IGHD3-9, IGHD4-11,
IGHD4-17, IGHD4-23, IGHD4-4, IGHD4OR15-4A, IGHD4OR15-4B, IGHD5-12, IGHD5-18, IGHD5-24, IGHD5-5, IGHD5OR15-5A, IGHD5OR15-5B, IGHD6-13, IGHD6-19, IGHD6-25, IGHD6-6, IGHD7-27, IGHVIII-22-2, MICG, NMTRS-TGA3-1, RP1-66C13.2, RP11-145M9.2, RP11-157B13.10, RP11-324E6.8, RP11-467N20.8, RP4-655C5.7
